Organism: Homo sapiens
Source: Harmonizome dataset HPO Gene-Disease Associations
Set type: phenotype
Association: gene-phenotype associations by mapping disease genes to disease phenotypes
Measurement: association by data aggregation

Genes (31):
- RTEL1 (regulator of telomere elongation helicase 1)
- DKC1 (dyskerin pseudouridine synthase 1)
- USB1 (U6 snRNA biogenesis phosphodiesterase 1)
- TERT (telomerase reverse transcriptase)
- FOXN1 (forkhead box N1)
- XIAP (X-linked inhibitor of apoptosis)
- NOP10 (NOP10 ribonucleoprotein)
- CTC1 (CST telomere replication complex component 1)
- WRAP53 (WD repeat containing antisense to TP53)
- RMRP (RNA component of mitochondrial RNA processing endoribonuclease)
- DOCK8 (dedicator of cytokinesis 8)
- RAG1 (recombination activating 1)
- SMARCAL1 (SNF2 related chromatin remodeling annealing helicase 1)
- TBCE (tubulin folding cofactor E)
- ACP5 (acid phosphatase 5, tartrate resistant)
- SH2D1A (SH2 domain containing 1A)
- TINF2 (TERF1 interacting nuclear factor 2)
- GRIP1 (glutamate receptor interacting protein 1)
- FRAS1 (Fraser extracellular matrix complex subunit 1)
- CHD7 (chromodomain helicase DNA binding protein 7)
- TERC (telomerase RNA component)
- FREM2 (FRAS1 related extracellular matrix 2)
- AK2 (adenylate kinase 2)
- ATM (ATM serine/threonine kinase)
- NHEJ1 (non-homologous end joining factor 1)
- NHP2 (NHP2 ribonucleoprotein)
- SEMA3E (semaphorin 3E)
- EPG5 (ectopic P-granules 5 autophagy tethering factor)
- ZBTB24 (zinc finger and BTB domain containing 24)
- DNMT3B (DNA methyltransferase 3 beta)
- LAMTOR2 (late endosomal/lysosomal adaptor, MAPK and MTOR activator 2)

Gene set: cellular immunodeficiency
Link: http://compbio.charite.de/hpoweb/showterm?id=HP:0005374
